Organism: Homo sapiens
Source: miEAA, miRTarBase mature

microRNAs (24):
hsa-miR-1180-5p hsa-miR-125a-3p hsa-miR-1266-5p hsa-miR-1915-3p hsa-miR-3185 hsa-miR-3664-3p hsa-miR-3934-5p hsa-miR-4476 hsa-miR-4518 hsa-miR-4533 hsa-miR-6764-5p hsa-miR-6795-3p hsa-miR-6825-5p hsa-miR-6826-3p hsa-miR-6876-5p hsa-miR-6887-3p hsa-miR-7106-5p hsa-miR-7111-5p hsa-miR-7114-3p hsa-miR-764 hsa-miR-766-5p hsa-miR-7973 hsa-miR-877-3p hsa-miR-942-5p

microRNA set: GPHA2
